Disease: tooth and nail syndrome
Species: Rattus norvegicus
Database: Rat Genome Database disease ontology annotations
Description: A syndrome that affects the teeth, nails, hair, and/or skin. It is characterized by absence (hypodontia) and/or malformation of certain primary (deciduous) and secondary (permanent) teeth occurring in association with improper development of the nails, particularly the toenails.
Identifier: DOID:6678
Synonyms: dysplasia of nails with hypodontia; ECTD3; ECTODERMAL DYSPLASIA 3, TOOTH/NAIL TYPE; ECTODERMAL DYSPLASIA 3, WITKOP TYPE; hypoplastic enamel-onycholysis-hypohidrosis syndrome; nail dysplasia with hypodontia
Parent terms: is a anodontia; is a syndrome; is a Malformed Nails
Evidence codes: ISO sequence orthology

Genes annotated directly (1):
- Msx1 (msh homeobox 1): ISO from CTD; ISO from OMIM; ISO from ClinVar PMID:10742093
